Organism: Homo sapiens
Source: Harmonizome dataset GO Biological Process Annotations 2025
Set type: biological process
Association: gene-biological process associations from curated gene annotations
Measurement: association by literature curation

Genes (40):
ABCC4 PPARG CRABP1 CRABP2 LYPLA1 LYN FABP9 SLC22A11 SLC22A6 GOT2 RIMBP2 FABP1 RBP7 APOE FABP5 SLC27A6 RBP5 SLC27A1 SLC27A3 CPT1B PMP2 FABP2 FABP12 FABP3 SLC22A2
FABP4 PPARD RBP1 SLC22A7 ACSL1 CD36 FABP6 SLC22A8 SLC25A17 SLCO3A1 MFSD2A FABP7 SLC22A1 SLCO2A1 SLC27A4

Set: fatty acid transport
The directed movement of fatty acids into, out of or within a cell, or between cells, by means of some agent such as a transporter or pore. Fatty acids are aliphatic monocarboxylic acids liberated from naturally occurring fats and oils by hydrolysis. (Gene Ontology, GO_0015908)
Link: http://amigo.geneontology.org/amigo/term/GO:0015908
